omega-amidase activity
Canis lupus familiaris, Gene Ontology annotations

Catalysis of the reaction: a monoamide of a dicarboxylic acid + H2O = a dicarboxylate + NH4+. Substrates include 2-oxosuccinamate and 2-oxoglutaramate, which get converted to oxaloacetate and 2-oxoglutarate, respectively.

Identifier: GO:0050152
Synonyms: w-amidase activity
Parent terms: is a hydrolase activity, acting on carbon-nitrogen (but not peptide) bonds, in linear amides
Aspect: molecular function
Evidence codes: IBA biological aspect of ancestor; IEA electronic annotation

Genes annotated directly (1):
- NIT2 (nitrilase family member 2): enables, IEA; IBA
